Organism: Homo sapiens
Source: GenCC gene-disease validity submissions

Genes (1):
- PDE6D (phosphodiesterase 6D): moderate (autosomal recessive, Ambry Genetics); strong (autosomal recessive, Labcorp Genetics (formerly Invitae)) PMID:17496142 PMID:23150559; limited (autosomal recessive, G2P) PMID:24166846; strong (autosomal recessive, PanelApp Australia) PMID:24166846 PMID:30423442

Disease: Joubert syndrome 22
Identifier: MONDO:0014297
